Organism: Mus musculus
Source: Enrichr library Allen Brain Atlas
Set type: genes expressed above or below the brain average in a brain structure
Resource: http://www.brain-map.org/

Up-regulated or higher (301):
A2m, A4gnt, Ablim1, Acot2, Acsbg1, Aff1, Ahr, Akt2, Alpk2, Als2, Ankrd53, Dao, Aph1b, Appl2, Arap1, Arhgap31, Arhgap33, Arhgap5, Arhgef26, Arhgef37, Asph, Astn2, Atp2a3, Atxn7l1, B3galnt2,
B3gnt5, Bcar1, Boc, Btg1, C15ORF27, C19ORF45, C1ORF21, C3ORF58, Ca7, Cadm3, Calhm2, Card6, Casq2, Catsper1, Cbln1, Cbln3, CCL3L3, Cd300a, Cdc42ep4, Cdh15, Cdkn1b, Ceacam1, Celsr1, Cep295nl, Cep72,
Cep76, Chd7, Cherp, Chml, Chn2, CLCA4, Clec16a, Cnksr3, Corin, Coro2b, Creg1, Crtam, Cxcr1, Cyth3, Dgkd, Dipk1c, Dnajc3, Dnali1, Dnm3, Dpf3, Dusp10, Dusp5, Ebf1, Efhb, En2,
Eps8l3, Erc1, Etv4, Exph5, Fam107a, Fam107b, Fam117a, Fam78b, Fem1c, Fgd3, Fgf7, Foxa2, Foxp3, Foxp4, Fshr, Gabra6, Gal3st3, Galnt13, Gdf10, Gipc2, Git2, Gli1, Gng13, Gpc6, Gpr180,
Gpr33, Gpr63, Gprc5c, Grid2, Grin2c, Grm4, Hbegf, Hepacam, Hey2, Hif3a, Hipk2, Hk2, Homer3, Hopx, Hsd11b1, Htr1b, Dap, Icmt, Iglon5, Il16, Impdh1, Inpp5e, Itga3, Itgb1bp1, Itpripl2,
Kank2, Kcnk1, Kcnk10, Kcnt1, KIAA0247, KIAA1377, KIAA2026, Kit, Kitl, Klk4, Krt84, Lcat, Lfng, Lgi4, Lgr4, Lhpp, Lhx1, Lin7a, LOC100507656, Lrch1, Lrrc32, Lta, Ltbp2, Max, Mc1r,
Mcc, Mesp2, Metrn, Mmp24, Mmp25, Mnat1, Mpeg1, Mpp7, Mpzl1, MRGPRX4, Mtus1, Mybpc1, Mybpc3, Myorg, Nat8b-ps, Nbr1, Nek2, Neurod1, Nexn, Nkain4, Nobox, Npas3, Ntn1, Nwd1, Odf2,
Opn3, Or51b6, Pappa2, Paqr6, Patl1, Pax3, Pax6, Pcdhgc3, Pcgf2, Pcp2, Pcsk6, Pdcl, Pde5a, Pdp2, Pepd, Pex13, Phactr4, Phc2, Pim1, Pitpnm1, Piwil4, Pkp3, Pla2g2e, Pla2g2f, Plekho2,
Plxdc1, Pogk, Polr3k, Pou5f1, Prag1, Prdm16, Prex2, Prkg1, Prpf38b, Prss57, Psd2, Ptch1, Ptpn22, Ptprb, Ptprc, Ptprm, Ptprr, Ptprz1, Pxk, Pycr1, Rab43, Rasal3, Rcor2, Rdh11, Reln,
Rfx4, Rgl3, Rhod, Rnf19b, Rnf43, Rnh1, Rprd1b, Rps6ka1, Rtel1, Sec31b, Selenom, Serpinb9, Ski, Slc1a6, Slc20a2, Slc22a4, Slc25a18, Slc35c1, Slc35d1, Slc35e4, Slc41a3, Slc4a4, Slc66a2, Slc9a3, Slc9a5,
Smarcd2, Smc1b, Snai1, Snrk, Sox14, Specc1, Spry3, St3gal2, St8sia2, Stap2, Stk17b, Stk36, Strc, Strn3, Syne1, Syne2, Syvn1, Tex13a, Tex261, Tfcp2l1, Them4, Timp4, Tjp2, Tmem154, Tmem177,
Tmem204, Tmem225, Tmem41a, Tmem91, Tnc, Tor3a, Tph2, Trpc3, Tst, Ttll4, Ttll5, Uap1l1, Ubn2, Vim, Wfdc5, Wiz, Wnt3, Wscd2, Zbtb44, Zbtb46, Zfp219, Zfp36l1, Zfp687, Zhx3, Zic1,
Zic2

Down-regulated or lower (300):
Actl6b, Actr2, Agpat4, Ak5, Akap11, Akt1, Amfr, Amotl1, Anapc5, Angel2, Ankrd10, Ankrd11, Ankrd46, Ap1s1, Ap2a2, Ap2m1, Ap2s1, Ap3b2, Apc, Aplp1, Arf5, Arhgap27, Arhgef1, Arpc1a, Arpc2,
Aspdh, Asphd2, Atp6ap1, Atp8b2, Atxn10, Bdnf, Begain, Bhlhb9, Bin1, Bmpr2, Brd8, Btrc, Cab39, Cacna1h, Cacnb1, Cacnb3, Capn7, Ccdc81, Cct7, Cd200, Cdc50a, Cdca8, Cdh10, Cdk9, Cer1,
Chga, Chrm3, Chrna2, Chst1, Clta, Cmas, Cox7a2, Cox7a2l, Cpne6, Creg2, Crtac1, Csmd3, Csnk1e, Cspg5, Cstf2, Dbn1, Dbnl, Ddhd1, Ddx39a, Dedd, Dap3, Dnajc21, Dnajc8, Dpf1, Dpysl2,
Drc3, Dscam, Dynll1, Dynlrb1, Ehd2, Eif3d, Eipr1, Enah, Erh, Erlin1, Etnk1, Evc, Evl, Exosc2, Ezh1, Fam171b, Fam50a, Far1, Fbxw2, Flot2, Frat1, Fscn1, Fto, Ftsj3, G3bp2,
Gabarapl1, Gabra3, Gabrb1, Gabrb3, Gabrg3, Galns, Galntl6, Gnb2, Gng7, Gpr17, Grid1, Gtf2a1, Gtpbp4, H2az1, Hacd2, Hdac3, Hectd2, Hirip3, Hk1, Hmgb4, HMP19, Hnrnpd, Hp1bp3, Hprt1, Hsp90ab1,
Hsph1, Htr2a, Ica1l, Ids, Ints10, Ipo4, Kansl2, Kcnb1, Kcnt2, Kdm4b, Kdm5a, Keap1, Kif1a, Kifc2, Klhdc8a, Lime1, Lingo1, Lrp3, Lrrc45, Lrrc7, Lta4h, Map2k4, Mapk8ip3, Marcksl1, Matk,
Memo1, Mest, Mllt11, Mmachc, Pfn2, Mtch1, Mtmr6, Mycbp2, Myl6, Naca, Ndufb9, Necab1, Nfrkb, Nipal3, Nol3, Nol6, Nop56, Nsfl1c, Nsun2, Ntpcr, Nxf1, Oaz1, Pafah1b2, Paip2, Pam,
Pcdha7, Pcsk1n, Pcsk2, Pcyox1, Pde1a, Pdlim7, Pfdn5, Pfkl, Pgrmc1, Phf12, Phka2, Pi4ka, Pik3c3, Pja1, Pld3, Ppan, Ppfia3, Ppia, Ppp1r12a, Ppp1r1a, Prelid1, Prickle2, Prkar1a, Prkar1b, Prmt1,
Prnp, Psma7, Psmb5, Ptprn, Rab27b, Rab2a, Ralyl, Rars1, Rbm6, Rgs4, Rhob, Rimbp2, Rpl15, Rpl23, Rpl27a, Rpl5, Rpl6, Rpl7a, Rpl8, Rps16, Rps23, Rps28, Rps6ka4, Rps7, Rps8,
Rsad1, Rtn3, Rufy2, S100pbp, Sart3, Scarb2, Scoc, Sec61a2, Sez6l2, Sgsm1, Sgsm2, Shoc2, Skp1, Slc1a1, Slc22a17, Slc25a11, Slc25a12, Slc7a4, Smpd3, Smurf1, Snapc1, Sntg1, Sod1, Add1, Ssbp4,
Ssh3, St8sia3, Stk32c, Stmn1, Stxbp6, Sumo1, Swi5, Syngr3, Tbc1d14, Tcaf1, Tcea2, Tceal6, Tceal9, Tctn3, Tdrd7, Tfcp2, Thap4, Thoc3, Tmem179, Tmem59, Tor1aip1, Tor1aip2, Tpd52l2, Tppp, Trappc6b,
Trim2, Trim63, Trmt1, Tro, Trp53bp1, Trrap, Tsc22d1, Tsen34, Ttc14, Ttll1, Tubb2a, Txndc5, Ube2o, Uchl1, Uqcrc1, Usp11, Usp22, Vcp, Vgf, Vps35, Wdr47, Ylpm1, Ywhab, Zfp365, Zwint

Gene set: prepontine hindbrain
